Prostate_Glinsky04_218genes
Homo sapiens, GeneSigDB

Table 3S. 218 genes differentially regulated in 8 recurrent versus 13 non-recurrent human prostate tumors

Tissue: Prostate
Study organism: Human
Platform: affy_HG-U95Av2
Source paper: PMID 15067324, Table3S1

Genes (200):
ABCC10, ABI1, ABI2, ACO1, ADH5, AFDN, AFDN-DT, AGAP1, AGGF1, ALOX12B, AMT, ANPEP, APOD, APPBP2, ATF3, ATG9A, ATP1B3, AZGP1, BIN1, BTG2, CA2, CACNA1D, CAMTA2, CCDC88C, CCNE2,
CD180, CD44, CDH6, CDO1, CDS2, CEACAM1, CEBPG, CFB, CFHR4, CFI, CHAF1A, CHRD, CHRDL1, CNPY3, COASY, COL1A2, CRHR2, CSTF3, CYP1B1, CYP2C8, DCUN1D4, DDX49, DENND4B, DESI1, DNAJB1,
DNM3, EIF2S3, EIF3A, EMP2, ETS1, FMOD, FOS, FXYD1, GAB2, GDPD5, GGT1, GLA, GLUL, GPR137B, GPR161, GPS2, GPX3, GRB2, GRK5, GSTT2, GUSB, H2AZ2, H4C13, H4C2, HABP4,
HERC3, HERPUD1, HES1, HNF1B, HOXA10, HOXA4, HOXB2, HOXC4, HOXC6, HSF1, HSPA12A, ID4, IER2, IER3, IFNA21, IGF2R, IL10RB, ING3, ISG20, ITPR1, ITPR3, JUNB, JUND, KCND3, KCNK1,
KCNN4, KIF5B, KLF6, KLK3, KMT2A, LDLR, LEPROTL1, LGALS4, LRP2, LTBP2, MAD2L1, MAFF, MALT1, MAP2K3, MAPK12, MRE11, MTR, MYO1D, MZF1, NDEL1, NDUFAF1, NFIB, NIPA2, NISCH, NR4A1,
ODC1, OLFML2A, OSBP, PAEP, PAGE4, PATZ1, PCGF1, PDCD4, PDGFA, PENK, PEX11A, PEX14, PHF20, PMS2P1, PNLIP, POLR3C, PRDM2, PSMA1, PTPN3, PTPN6, PTPRN2, RALA, RCE1, RFPL3, ROR1,
RPP30, RRAGB, RSBN1, SEL1L3, SELE, SEMA3A, SGMS1, SH2B2, SHANK2, SKAP1, SLC11A2, SLC29A1, SLC5A6, SLC61A1, SLC7A1, SMAD4, SMARCD2, SMG1, SMOX, SNORA48, SOCS2, SOX9, SPOCK3, ST6GAL1, STX7,
SUPT20H, TAF11, THBS2, TM9SF2, TPGS2, TRIB2, TSPAN9, TTK, TWIST1, TYRO3, U6, UBE3A, VEGFC, WASF3, WDR47, WNT5A, WWOX, XRCC1, ZC3H4, ZFP36, ZFP69B, ZNF24, ZNF254, ZW10, ZZZ3
